# translational termination

Organism: Drosophila melanogaster
Source: Gene Ontology annotations
Aspect: biological process
Evidence codes: IBA biological aspect of ancestor; IEA electronic annotation; IMP mutant phenotype; NAS non-traceable author statement

The process resulting in the release of a polypeptide chain from the ribosome, usually in response to a termination codon (UAA, UAG, or UGA in the universal genetic code).

Genes annotated directly (7):
- CG30100 (uncharacterized protein): involved in, IEA
- CG6094 (uncharacterized protein): involved in, IEA
- eRF1 (eukaryotic translation release factor 1): involved in, IMP PMID:14573473; NAS PMID:31410471; IMP PMID:38881530; IEA
- eRF3 (eukaryotic translation release factor 3): involved in, IMP PMID:14573473; NAS PMID:31410471; IBA; IEA
- HemK1 (HemK methyltransferase 1): involved in, IBA
- mRF1 (mitochondrial translation release factor 1): involved in, IEA
- pix (pixie): involved in, IBA

Complexes and other annotated entities (1):
- ERF1-ERF3 translation termination complex: involved in, NAS PMID:31410471

Further genes annotated to more specific terms (1):
- mRRF1 (mitochondrial ribosome recycling factor 1)

Identifier: GO:0006415
Synonyms: translation termination; translational complex disassembly
Parent terms: is a protein-containing complex disassembly; part of translation
Child terms with annotated genes: cytoplasmic translational termination (1); mitochondrial translational termination (3)
